Organism: Homo sapiens
Source: HGNC gene groups

Members (8):
SHISA2, SHISA3, SHISA4, SHISA5, SHISA6, SHISA7, SHISA8, SHISA9

Gene group: Shisa family members (SHISA)
References: PMID:22120523.
Identifier: HGNC group 742
